GO term: carboxylic ester hydrolase activity
Species: Arabidopsis thaliana
Database: Gene Ontology annotations
Description: Catalysis of the hydrolysis of a carboxylic ester bond.
Identifier: GO:0052689
Parent terms: is a hydrolase activity, acting on ester bonds
Child terms with annotated genes: aminoacyl-tRNA deacylase activity (13); peptidyl-tRNA hydrolase activity (8); arylesterase activity (1); A2-type glycerophospholipase activity (7); triacylglycerol lipase activity (14); 6-phosphogluconolactonase activity (5); fatty-acyl-ethyl-ester synthase activity (1); pectinesterase activity (69); short-chain carboxylesterase activity (5); pheophorbidase activity (1); acetylxylan esterase activity (2); monoacylglycerol lipase activity (22); galactolipase activity (12); chlorophyllase activity (3); phosphatidylinositol deacylase activity (1); cutinase activity (1); protein methylesterase activity (6); pectin acetylesterase activity (10); diphthine methylesterase activity (1); methyl indole-3-acetate esterase activity (19); methyl salicylate esterase activity (19); methyl jasmonate esterase activity (19); pheophytinase activity (1); primary fluorescent dioxobilin-type chlorophyll catabolite methylesterase activity (1); carboxylesterase activity (20); A1-type glycerophospholipase activity (18)
Aspect: molecular function
Evidence codes: IBA biological aspect of ancestor; IEA electronic annotation

Genes annotated directly: enables, IBA (56):
- AT1G06990 (GDSL-like Lipase/Acylhydrolase superfamily protein)
- AT1G20120 (GDSL-like Lipase/Acylhydrolase superfamily protein)
- AT1G20130 (GDSL-like Lipase/Acylhydrolase superfamily protein)
- AT1G20132 (GDSL-like Lipase/Acylhydrolase superfamily protein)
- AT1G20135 (GDSL-like Lipase/Acylhydrolase family protein)
- AT1G23500 (GDSL-like Lipase/Acylhydrolase superfamily protein)
- AT1G29660 (GDSL-like Lipase/Acylhydrolase superfamily protein)
- AT1G29670 (GDSL-like Lipase/Acylhydrolase superfamily protein)
- AT1G33811 (GDSL-like Lipase/Acylhydrolase superfamily protein)
- AT1G58525 (GDSL-like lipase/acylhydrolase superfamily protein)
- AT1G58725 (GDSL-like Lipase/Acylhydrolase superfamily protein)
- AT1G59030 (GDSL-like Lipase/Acylhydrolase superfamily protein)
- AT1G59406 (GDSL-like Lipase/Acylhydrolase superfamily protein)
- AT1G71250 (GDSL-like Lipase/Acylhydrolase superfamily protein)
- AT1G71691 (GDSL-like Lipase/Acylhydrolase superfamily protein)
- AT1G73610 (GDSL-like Lipase/Acylhydrolase superfamily protein)
- AT1G75880 (SGNH hydrolase-type esterase superfamily protein)
- AT1G75890 (GDSL-like Lipase/Acylhydrolase superfamily protein)
- AT1G75900 (GDSL-like Lipase/Acylhydrolase superfamily protein)
- AT1G75920 (GDSL-like Lipase/Acylhydrolase superfamily protein)
- AT2G03980 (GDSL-like Lipase/Acylhydrolase superfamily protein)
- AT2G04570 (GDSL-like Lipase/Acylhydrolase superfamily protein)
- AT2G19010 (GDSL-like Lipase/Acylhydrolase superfamily protein)
- AT2G19050 (GDSL-like Lipase/Acylhydrolase superfamily protein)
- AT2G19060 (SGNH hydrolase-type esterase superfamily protein)
- AT2G24560 (GDSL-like Lipase/Acylhydrolase family protein)
- AT2G30220 (GDSL-like Lipase/Acylhydrolase family protein)
- AT2G30310 (GDSL-like Lipase/Acylhydrolase family protein)
- AT2G31540 (GDSL-like Lipase/Acylhydrolase superfamily protein)
- AT2G31550 (SGNH hydrolase-type esterase superfamily protein)
- AT2G40250 (SGNH hydrolase-type esterase superfamily protein)
- AT2G42990 (GDSL-like Lipase/Acylhydrolase superfamily protein)
- AT3G14820 (GDSL-like Lipase/Acylhydrolase superfamily protein)
- AT3G16370 (GDSL-like Lipase/Acylhydrolase superfamily protein)
- AT3G43550 (GDSL-like Lipase/Acylhydrolase superfamily protein)
- AT3G43570 (GDSL-like Lipase/Acylhydrolase superfamily protein)
- AT3G53100 (GDSL-like Lipase/Acylhydrolase superfamily protein)
- AT4G18970 (GDSL-like Lipase/Acylhydrolase superfamily protein)
- AT4G22305 (alpha/beta-Hydrolases superfamily protein)
- AT4G26790 (GDSL-like Lipase/Acylhydrolase superfamily protein)
- AT4G34215 (carbohydrate esterase, putative (DUF303))
- AT5G03810 (GDSL-like Lipase/Acylhydrolase family protein)
- AT5G03820 (GDSL-like Lipase/Acylhydrolase family protein)
- AT5G08460 (GDSL-like Lipase/Acylhydrolase superfamily protein)
- AT5G22810 (GDSL-like lipase/acylhydrolase superfamily protein)
- AT5G38360 (alpha/beta-Hydrolases superfamily protein)
- AT5G42170 (SGNH hydrolase-type esterase superfamily protein)
- AT5G45670 (GDSL-like Lipase/Acylhydrolase superfamily protein)
- AT5G45950 (GDSL-like Lipase/Acylhydrolase superfamily protein)
- AT5G45960 (GDSL-like Lipase/Acylhydrolase superfamily protein)
- AT5G63170 (GDSL-like Lipase/Acylhydrolase superfamily protein)
- EXL4
- EXL6
- GLIP7 (GDSL-motif lipase 7)
- RXF26 (GDSL-like Lipase/Acylhydrolase family protein)
- SOBER1 (carboxylesterase)

Genes annotated directly: enables, IEA (4):
AT1G31550 AT1G28600 AT1G28580 SAG101

Further genes annotated to more specific terms (209):
ACL, ALATS, AT1G02660, AT1G02810, AT1G05310, AT1G06250, AT1G09550, AT1G09620, AT1G11090, AT1G11370, AT1G11590, AT1G18360, AT1G18440, AT1G19190, AT1G23200, AT1G34340, AT1G44835, AT1G47480, AT1G49640, AT1G49650, AT1G51440, AT1G56630, AT1G57590, AT1G61850, AT1G68620,
AT1G73480, AT2G03550, AT2G19150, AT2G26440, AT2G26450, AT2G27360, AT2G30550, AT2G31100, AT2G31690, AT2G36700, AT2G36710, AT2G39400, AT2G39410, AT2G39420, AT2G42690, AT2G45220, AT2G45600, AT2G45610, AT2G46930, AT2G47280, AT2G47550, AT2G47630, AT3G03010, AT3G05610, AT3G05620,
AT3G05910, AT3G06830, AT3G10720, AT3G14360, AT3G17060, AT3G23145, AT3G24130, AT3G26430, AT3G27320, AT3G27325, AT3G27980, AT3G42160, AT3G43270, AT3G47400, AT3G47670, AT3G48460, AT3G49220, AT3G50790, AT3G55180, AT3G60730, AT3G61680, AT3G62060, AT3G62590, AT4G02250, AT4G02300,
AT4G02320, AT4G03930, AT4G10050, AT4G10320, AT4G15980, AT4G16510, AT4G18460, AT4G19410, AT4G19420, AT4G24160, AT4G29070, AT4G32900, AT4G33230, AT5G04960, AT5G04970, AT5G07410, AT5G07420, AT5G07430, AT5G09760, AT5G10700, AT5G14980, AT5G16120, AT5G16140, AT5G16870, AT5G18990,
AT5G19290, AT5G19730, AT5G19830, AT5G20860, AT5G23870, AT5G26670, AT5G26810, AT5G27870, AT5G38290, AT5G38520, AT5G42930, AT5G43590, AT5G45280, AT5G49180, AT5G49950, AT5G51490, AT5G51500, AT5G57840, AT5G61680, AT5G63010, AT5G64640, AT5G67050, ATPMEPCRB, ATPMEPCRC, ATPMEPCRD,
CDEF1, CLH1, CLH2, CXE12, CXE13, CXE16, CXE17, CXE18, CXE20, CXE5, DAD1, DGL, DLAH, DSEL, EMB1030, EMB2024, EMB2247, EMB2369, GEK1, GLIP2, ICME-LIKE1, ICME-LIKE2, LCAT3, LIP1, LysoPL2,
MES1, MES10, MES11, MES12, MES13, MES14, MES15, MES16, MES17, MES18, MES19, MES3, MES4, MES5, MES6, MES7, MES8, MES9, MPL1, OVA2, PCME, PE11, PGL1, PGL2, PGL4,
PGL5, PLA-I{beta]2, PLA-I{gamma}1, PLA2-ALPHA, PLA2-BETA, PLA2-DELTA, PLA2-GAMMA, PLA2A, PLP1, PLP4, PLP5, PME1, PME2, PME3, PME31, PME38, PME44, PME5, PME61, PME7, PMEPCRA, PMEPCRF, PPH, PPME1, QRT1,
RHS12, SDP1, SDP1-LIKE, SGR2, TLL1, TWN2, VGD1, VGDH1, VGDH2
